# mivebresib

Organism: Homo sapiens
Source: Probes & Drugs

Targets (7):
- BRDT (bromodomain testis associated): biochemical pActivity 8.66
- BRD2 (bromodomain containing 2): biochemical pActivity 9.0
- BRD3 (bromodomain containing 3): biochemical pActivity 7.91
- BRD4 (bromodomain containing 4): inhibitor; biochemical pActivity 8.66; cellular pActivity 7.7
- TSPO (translocator protein): biochemical pActivity 6.1
- ADORA2B (adenosine A2b receptor): biochemical pActivity 5.58
- EP300 (EP300 lysine acetyltransferase): biochemical pActivity 7.13
